Zfp691 (zinc finger protein 691)
Mus musculus, DoRothEA, low-confidence levels D and E

Confidence scale: A (highest, curated) to E (lowest, predicted from motifs or co-expression)

Confidence E, positive mode of regulation (426):
0610030E20Rik, 1110059E24Rik, 1700030K09Rik, 1700123O20Rik, 2310011J03Rik, 3110040N11Rik, 4931414P19Rik, Aaas, Aars2, Abcc10, Acad10, Acad12, Acad9, Acy1, Adck5, Adprs, Agpat1, Alkbh1, Alkbh4, Anapc7, Ap4b1, Apba3, Armc7, Atg4c, AU015836,
AU022252, B020011L13Rik, Bbs10, BC024978, BC048507, Bcdin3d, Bcs1l, Bola1, Borcs6, Brd8, Brd8dc, Bscl2, Btbd2, C87436, Cby1, Ccdc127, Ccdc142, Ccdc154, Ccdc22, Ccdc61, Ccdc71, Ccs, Cd33, Cdc26, Cdk10,
Cdk20, Cdpf1, Cep89, Cetn3, Cfdp1, Chchd1, Chchd4, Chrnb1, Chtf8, Chtop, Cinp, Clba1, Clk2, Clns1a, Cnpy3, Coa4, Cog4, Commd5, Commd6, Cops5, Cops7b, Coq5, Coq8b, Coq9, Cplane2,
Cpox, Creb3l4, Creld1, Cript, Crygs, Cwc15, Cyb561d1, Cyhr1, Czib, Dalrd3, Dcp1b, Def8, Dffb, Dmac2, Dnajb2, Dnajc19, Dnal4, Dnase1, Dnase1l2, Dph5, Dpy30, Dut, Dynll1, Dyrk4, Edc3,
Ehmt2, Eif2d, Elac1, Elmod3, Exosc1, Exosc3, Eya3, Fam3a, Fam50b, Farsa, Fbf1, Fdx2, Fiz1, Fosl2, Frs3, Fuz, Galt, Gatd1, Gemin6, Gemin7, Gemin8, Gin1, Gmpr2, Gnpda1, Gpank1,
Hars2, Haus4, Hdac1, Hddc3, Hdhd3, Hemk1, Hemk2, Hexd, Hexim2, Hgh1, Hikeshi, Hinfp, Hmgcl, Homez, Hs1bp3, Hscb, Hsd17b1, Htra2, Ift46, Igip, Ing4, Ino80e, Ints4, Irf3, Isca2,
Josd2, Jrk, Jrkl, Kbtbd6, Kbtbd7, Kdm8, Klc4, Klhdc3, Krtcap2, Kyat1, L3mbtl2, Lamtor2, Lcmt1, Leng1, Lipt1, Lman2l, Lyg1, Lyl1, Lyset, Lysmd1, Map2k5, Mcts1, Med11, Med18, Med20,
Med7, Metap1d, Mettl13, Mettl18, Mettl23, Mettl25b, Mettl6, Mfap1a, Mfap1b, Mkks, Mks1, Mpi, Mplkip, Mrfap1, Mrm1, Mrpl24, Mrpl27, Mrpl43, Mrpl46, Mrpl51, Mrpl53, Mrps14, Mrps18b, Mrps2, Mrps21,
Mterf1a, Mterf1b, Mterf3, Mtg2, Mthfsd, Mtnap1, Mto1, Mtres1, Mtrfr, Myg1, Mypop, Nagk, Naif1, Ndufaf1, Ndufv3, Nfs1, Nfyc, Nit1, Nme6, Nmnat1, Nol12, Nsmce1, Nsun5, Nudt2, Nup42,
Nvl, Ogg1, Oma1, Orai3, Orc5, Osgepl1, Pafah2, Pan2, Parp10, Pars2, Pcgf1, Pctp, Pde6d, Pdrg1, Pex12, Pex6, Pgls, Pigp, Pigv, Pin4, Poldip3, Poll, Pop5, Pp2d1, Ppcdc,
Ppid, Pspn, Ptcd2, Pycr2, Pygo2, Rad52, Rae1, Rbm10, Rbm14, Rbm4b, Rccd1, Recql5, Rer1, Rexo4, Rfxank, Rgl2, Rgs17, Rnaseh2c, Rnf167, Rp9, Rpa3, Rpap1, Rpp25l, Rpusd3, Rwdd3,
Sac3d1, Scnm1, Sema4f, Senp3, Senp8, Sh2b1, Sh3bp5l, Sharpin, Siglecf, Siglech, Sirt4, Slc23a3, Slc25a20, Slc29a3, Slc46a1, Smarcal1, Smim20, Smim7, Smug1, Snapin, Snrnp35, Snupn, Spata33, Spin2d, Spin2e,
Spin2f, Spin2g, Spout1, Srsf7, Ssty1, Ssty2, Styxl1, Sugp1, Sugt1, Swi5, Taco1, Tada3, Taf12, Tamm41, Tarbp2, Tars2, Tbc1d13, Tbck, Tceanc, Tcta, Tefm, Tfcp2, Thap3, Them4, Thnsl1,
Thyn1, Timmdc1, Tjap1, Tlr5, Tmco6, Tmem101, Tmem107, Tmem140, Tmem161a, Tmem177, Tmem186, Tmem216, Tmem218, Tmem254, Tmem260, Tmem42, Tmem60, Tmem69, Tmem79, Tmub2, Tnfaip8l2, Tradd, Trappc3, Trappc4, Trim68,
Trmt10b, Tspan31, Ttc5, Ttc9b, Ttc9c, Tti1, Tti2, Txnl4b, Uck1, Use1, Usp21, Usp40, Vipas39, Vps33a, Vps72, Vrk3, Wdcp, Wdr53, Wdr5b, Wdr89, Xkr8, Xrcc1, Yae1d1, Zbtb3, Zc3h10,
Zc3hc1, Zcchc9, Zfhx2, Zfp13, Zfp141, Zfp174, Zfp202, Zfp212, Zfp282, Zfp3, Zfp319, Zfp341, Zfp386, Zfp408, Zfp438, Zfp444, Zfp512, Zfp524, Zfp526, Zfp59, Zfp60, Zfp607a, Zfp607b, Zfp62, Zfp623,
Zfp626, Zfp637, Zfp661, Zfp692, Zfp719, Zfp768, Zfp78, Zfp786, Zfp830, Zfp850, Zfp879, Zfy1, Zfy2, Zfyve19, Zglp1, Zkscan3, Zkscan4, Zkscan7, Znhit1, Znhit3, Zscan20, Zscan22, Zscan26, Zswim1, Zswim3,
Zswim7
